# zinc deficiency, transient neonatal

Organism: Homo sapiens
Source: GenCC gene-disease validity submissions

Genes (1):
- SLC30A2 (solute carrier family 30 member 2): definitive (autosomal dominant, ClinGen) PMID:17065149 PMID:19494234; strong (autosomal dominant, PanelApp Australia) PMID:17065149 PMID:22733820

Identifier: MONDO:0011973
